Enteroendocrine Cell Colon CL:0000164
Mus musculus, Enrichr library Tabula Muris

Set type: marker genes of a cell type
Resource: https://tabula-muris.ds.czbiohub.org/

Genes (85):
Adcy2, Amigo2, Armcx2, Arx, Asphd1, Avpr1b, Baiap3, Cacna1h, Cacna2d1, Cacng4, Cadps, Cpb2, Cdk5r2, Celf3, Chgb, Cryba2, Disp2, Dner, Fbxl16, Fev, Galr1, Gdap1l1, Gfra3, Gnao1, Gnaz,
Gng4, Golga7b, Gpr119, Gprasp2, Gprin1, Hmgn3, Insm1, Kcnb2, Kcnh6, Kcnk16, Kcnk3, Kcnmb2, Kif1a, Lmx1a, Lrp11, Gck, Mreg, Myt1, Nefm, Neurod1, Nkx2-2, Nrsn1, Olfm1, Pappa2, Pax4,
Pcsk1n, Peg3, Prkar1b, Prox1, Prune2, Ptprn, Rab3c, Resp18, Ret, Rfx6, Rgs7, Rimbp2, Rprml, Runx1t1, Scg3, Scg5, Scgn, Scn3a, Sez6l2, Sfrp5, Shc2, Slc35d3, Slc38a11, Snap25, Sstr5,
St18, Stx1a, Stxbp5l, Syp, Syt13, Syt5, Tm4sf4, Tph1, Vgf, Vwa5b2
